Organism: Homo sapiens
Source: ChEA3, ARCHS4 co-expression library
Content: the 300 genes whose expression follows the factor's most closely across public RNA-seq samples

Co-expressed genes (300):
HOXA9, HOXA11, HOXA7, HOXA6, HOXA5, HOXA13, HOXD10, ZNF703, HOXD11, COQ8A, FAM30C, HOXD13, SPINK2, HOXB6, FOXC1, PRSS57, MACROH2A1, HOXA3, MSRB3, SYPL2, FAM30B, HOXC10, IRS4, TMOD4, FHL1,
RPS2, HOXA4, MYOZ1, YBX3, MYLK2, HOXC4, MYOT, SIX1, STAC3, CKM, FBP2, HOXB3, ANKRD23, PRKAG3, DHRS7C, MACROD1, SLN, ACTA1, TNNI2, COX6A2, PGAM2, KLHL38, CASQ1, PYGM, DUSP13B,
HOXC11, MYBPC2, ASB10, MAPK12, CACNG1, ZFP36L2, CD34, TNNT3, TNNC2, AK2, ENO3, CRTAP, CACNA1S, MYBPC1, TPM2, SMTNL1, SMTNL2, HOXB9, HOXD9, AMPD1, MYH2, PERM1, LRRC14B, MYF6, MYADML2,
ATP2A1, SMCO1, FHL3, RPL3L, ZNF768, RPS4X, SCN4A, MAZ, KCNJ12, MYL1, MB, CAT, FITM1, GATA2, IDH2, HOXC6, CCR9, VGLL2, TRIM54, TCAP, AMOT, TNNT1, DUSP29, HJV, PHKA1,
UCP3, LBX1, ACADS, RPL29, JPH2, TXLNB, SGCA, ADSS1, C1QBP, CLCN1, AVP, ZNF503, MYL11, MYPN, PACSIN3, SLC39A3, PLPP7, HSPB6, EGFL7, ACTN3, NKX2-3, PGM1, KLHL41, ARL6IP4, PPP1R3A,
PPP1R27, KLHL40, TMEM38A, COX7A1, PDLIM3, MYOZ3, DEPTOR, JPH1, TCEA3, NPR3, SEMA6C, KBTBD13, INKA1, APOBEC2, NAPRT, NRAP, PFKFB1, NT5C1A, SMPX, LMOD2, MYB, HOXB2, RYR1, MRPL12, RCC1,
DYRK1B, POLD2, LRRC39, TNNC1, RBM42, KLHL15, CKMT2, MYBBP1A, RPS6, GOLGA8N, CAV3, MYH1, KLHL31, ERG, SRL, COMT, FLT3, DCAF6, RNF220, LRRC75A, SRSF9, CYTL1, TMEM201, CAPN3, CDKN2C,
RPS2P5, RNPS1, TRDN, RNF40, SETD7, SYNPO2, LRRC30, POLDIP2, RAD23A, SH3BGR, PPP1R3C, ACTN2, ASB2, LDB3, ANKRD2, ATAD3A, AGL, TBX15, LRRC20, AKT1S1, TFDP1, CALML6, ANGPT1, CLIC5, KIF1C,
STUB1, DUT, MUSTN1, FXYD1, ICMT, TNNI1, SGCG, MCRIP2P1, SCAND1, EEF2, SDHA, OBSCN, NFE2, RBM24, STAG3L3, MRPL37, OSR2, DES, SPNS3, ADRA2C, CDCA7, SMC1A, FPGS, NME4, HHEX,
MYO18B, CLTCL1, DVL1, SLX1A, AK1, DIPK1B, ADGRA2, SERBP1, SPEG, GYS1, CORO6, EEF1G, TBX18, TMEM52, IGHJ2P, USP13, RPL4, TBX1, BCOR, SNRPA, ASB5, BTF3, MYOM2, EIF5A, ABRA,
LMNB2, PKN3, CMYA5, ZNF598, DNPH1, IRAK1, GAMT, IRF2BP1, CHCHD10, SMYD1, STYXL2, CPXM1, BTBD1, IGHJ1, SVIL, CSRP3, NEB, MAST2, HNRNPL, MYOM3, CLUH, XIRP2, MCM5, ADAMTS1, SLFN11,
TWIST2, POLD1, SHISA4, ABHD14B, TYMS, IFRD2, MSS51, HOXD8, RPL8, SSPN, RPL18, FBXO40, ASB12, PHB2, MYOM1, PES1, PARP1, CD164, MDH2, RALY, WDR18, H2AX, MRPS34, CDT1, HDAC1

Transcription factor: HOXA10 (homeobox A10)
